Organism: Saccharomyces cerevisiae
Source: YeastEnrichr library GO Biological Process 2018
Set type: genes annotated to a Gene Ontology biological process

Genes (34):
- YKT6 (palmitoyltransferase YKT6)
- VTC1 (Vtc1p)
- YCF1 (ATP-binding cassette glutathione S-conjugate transporter YCF1)
- VTC3 (vacuolar transporter chaperone)
- VTI1 (v-SNARE protein VTI1)
- IVY1 (Ivy1p)
- PBI2 (Pbi2p)
- PAH1 (phosphatidate phosphatase PAH1)
- PEP3 (tethering complex subunit PEP3)
- CMD1 (calmodulin)
- VPS33 (tethering complex ATP-binding subunit VPS33)
- TRX2 (thioredoxin TRX2)
- VAM6 (Vam6p)
- OPT2 (Opt2p)
- TRX1 (thioredoxin TRX1)
- YHR138C (uncharacterized protein)
- VTC2 (vacuolar transporter chaperone)
- VPS16 (tethering complex subunit VPS16)
- VTC4 (Vtc4p)
- VPS41 (Vps41p)
- VAM3 (SNAP receptor VAM3)
- NYV1 (Nyv1p)
- PEP5 (tethering complex subunit PEP5)
- PFA3 (palmitoyltransferase PFA3)
- VAM10 (Vam10p)
- SEC18 (AAA family ATPase SEC18)
- VAC8 (protein anchor VAC8)
- SWF1 (palmitoyltransferase SWF1)
- VAM7 (Vam7p)
- CLN3 (cyclin CLN3)
- PHO80 (Pho80p)
- SEC17 (alpha-soluble NSF attachment protein SEC17)
- VPS3 (CORVET complex subunit VPS3)
- BPT1 (ATP-binding cassette bilirubin transporter BPT1)

Gene list: vacuole fusion (GO:0097576)
